Organism: Macaca mulatta
Source: Gene Ontology annotations
Aspect: cellular component
Evidence codes: IBA biological aspect of ancestor; IEA electronic annotation

Genes annotated directly (2):
- LMAN1 (lectin, mannose binding 1): is active in, IBA | located in, IEA
- SURF4 (surfeit 4): is active in, IEA

Genes annotated directly: located in, IEA (10):
- YIPF5 (Yip1 domain family member 5)
- F5 (coagulation factor V)
- YIPF6 (Yip1 domain family member 6)
- KLHL12 (kelch like family member 12)
- F8 (coagulation factor VIII)
- PCSK9 (proprotein convertase subtilisin/kexin type 9)
- SEC23A (SEC23 homolog A, COPII coat complex component)
- VANGL2 (VANGL planar cell polarity protein 2)
- SEC31A (SEC31 homolog A, COPII coat complex component)
- ECPAS (Ecm29 proteasome adaptor and scaffold)

Genes annotated directly: is active in, IBA (19):
CNIH4 DDHD2 ERGIC1 ERGIC2 LMAN1L LMAN2 LMAN2L SEC23IP TEX261 TICAM2 TMED1 TMED10 TMED3 TMED4 TMED5 TMED6 TMED9 YIF1A YIF1B

Further genes annotated to more specific terms (54):
A0A5F8A6E2, A0A5F8AGU7, A0A5F8AUC0, AHRR, CIDEB, F7HKL3, GOSR2, H9H2Y6, LOC100426197, LOC106995452, LOC106996081, LOC106996676, LOC694372, LOC714964, LOC715737, LOC719702, LOC720132, LOC720309, LOC720351, LOC721575, LOC722711, LOC723473, MAMU-A, MAMU-A3, MAMU-AG,
MAMU-B, MAMU-B18, MAMU-E, MAMU-F, MAMU-I, PDCD6, PEF1, SAR1A, SAR1B, SCAP, SEC13, SEC16A, SEC16B, SEC22B, SEC23B, SEC24A, SEC24B, SEC24C, SEC24D, SEC31B, SLC30A5, SREBF1, SREBF2, STX17, TMED7,
USO1, VMA21, VTI1A, VTI1B

GO term: COPII-coated ER to Golgi transport vesicle
A vesicle with a coat formed of the COPII coat complex proteins. The COPII coat complex is formed by the Sec23p/Sec24p and the Sec13p/Sec31p heterodimers. COPII-associated vesicles transport proteins from the rough endoplasmic reticulum to the Golgi apparatus (anterograde transport).
Identifier: GO:0030134
Synonyms: COPII-associated ER to Golgi transport vesicle; COPII-associated vesicle; COPII-coated vesicle
Parent terms: is a coated vesicle
Child terms with annotated genes: ER to Golgi transport vesicle membrane (59)
